# CASP8 activity is inhibited

Organism: Homo sapiens
Source: miEAA, miRPathDB Reactome mature

microRNAs (4):
- hsa-miR-146a-5p
- hsa-miR-34a-5p
- hsa-miR-3152-5p
- hsa-miR-21-5p
